RANBP2
Homo sapiens, Harmonizome dataset Pathway Commons Protein-Protein Interactions

RAN binding protein 2. RAN is a small GTP-binding protein of the RAS superfamily that is associated with the nuclear membrane and is thought to control a variety of cellular functions through its interactions with other proteins. This gene encodes a very large RAN-binding protein that immunolocalizes to the nuclear pore complex. The protein is a giant scaffold and mosaic cyclophilin-related nucleoporin implicated in the Ran-GTPase cycle. The encoded protein directly interacts with the E2 enzyme UBC9 and strongly enhances SUMO1 transfer from UBC9 to the SUMO1 target SP100. These findings place sumoylation at the cytoplasmic filaments of the nuclear pore complex and suggest that, for some substrates, modification and nuclear import are linked events. This gene is partially duplicated in a gene cluster that lies in a hot spot for recombination on chromosome 2q. [provided by RefSeq, Jul 2008] (NCBI Entrez Gene Database, 5903)

Link: http://www.ncbi.nlm.nih.gov/gene/5903
Set type: interacting protein
Association: protein-protein associations from low-throughput or high-throughput protein-protein interaction data
Measurement: association by data aggregation

Genes (1729):
AAK1 AAMP AASS ABCB7 ABCD3 ABCF1 ABCF3 ACACA ACAT1 ACIN1 ACLY ACOT8 ACOX1 ACSL3 ACTA2 ACTB ACTBL2 ACTL6A ACTN4 ACTR1A ACTR2 ADNP ADRA1B ADRB2 AFG2A
AFG2B AGA AGL AGO1 AGO2 AGRN AHCTF1 AHCY AHNAK AHSA1 AHSG AIFM1 AIMP1 AIMP2 AIRE AKAP13 AKAP8 AKAP8L ALB ALDH18A1 ALDH1B1 ALDH3A2 ALYREF AMER1 AMPD1
AMPD3 ANAPC1 ANAPC2 ANAPC7 ANK2 ANKFY1 ANLN ANP32A ANXA1 ANXA11 ANXA2 ANXA7 AP1B1 AP1M1 AP2A1 AP2B1 AP2M1 AP3B1 AP4E1 APBB1IP APC API5 APOA1 APOA2 APOA4
APOB APOC1 APOC2 APOC3 APOE AQR ARAP1 ARCN1 ARF4 ARF5 ARFGEF1 ARFGEF2 ARFIP1 ARG1 ARGLU1 ARHGEF1 ARHGEF2 ARID1A ARID4B ARL1 ASAH1 ASS1 ATAD3A ATAD3B ATG16L1
ATG3 ATG4B ATG7 ATM ATP1A1 ATP2A2 ATP2B1 ATP5F1A ATP5F1B ATP5F1C ATP5MF ATP5PB ATP5PF ATP6V1G2 ATR ATRX ATXN10 AUH AURKA AURKB AXIN1 AZGP1 AZI2 BABAM1 BACH1
BAG3 BAG4 BAZ1A BCAP31 BCAS2 BCL2L2-PABPN1 BCL7C BCLAF1 BCR BICD2 BID BLM BMI1 BMP2K BORA BRD2 BRD4 BRD7 BRD8 BRIX1 BTAF1 BTRC BUB1 BUB1B BUB3
BUD23 BUD31 BZW1 BZW2 C18orf32 C19orf53 C1QBP C4A CABLES1 CACNA1I CAD CALCOCO2 CALM1 CALR CAMK1D CAMK2D CAMK2G CAMKK2 CAMTA1 CAND1 CANX CAPG CAPRIN1 CAPZA1 CAPZB
CARD10 CARM1 CAT CAVIN1 CBX3 CCDC88C CCN1 CCNB1 CCNB2 CCNT1 CCP110 CCT2 CCT3 CCT4 CCT5 CCT6A CCT7 CCT8 CDC16 CDC20 CDC23 CDC27 CDC37 CDC40 CDC42
CDC45 CDC5L CDC73 CDCA8 CDCP1 CDK1 CDK12 CDK3 CDK9 CDKN2AIP CDSN CEBPA CELF1 CENPF CEP170 CEP44 CEP97 CEPT1 CFB CFD CFH CHCHD1 CHD1L CHD3 CHD4
CHD6 CHD7 CHD8 CHEK1 CHERP CHKB CHLSN CHMP2A CHTF18 CHTOP CKAP4 CKAP5 CKB CLASP1 CLASP2 CLCA2 CLINT1 CLP1 CLTC CLTCL1 CNOT1 CNOT10 CNOT11 CNOT12 CNOT2
CNOT3 CNTNAP1 COL17A1 COL8A1 COLGALT1 COPA COPB1 COPB2 COPE COPG1 COPG2 COPS3 COPS5 COPS6 CORO1C CPAP CPNE3 CPSF1 CPSF2 CPSF3 CPSF4 CPSF6 CPSF7 CPT1A CRB1
CROT CRYBG1 CSDE1 CSE1L CSK CSNK1A1 CSNK1E CSNK2A1 CST3 CSTA CSTF2 CSTF3 CTNNA1 CTNNB1 CTNND1 CTPS1 CTSA CTTN CUL1 CUL2 CUL3 CUL9 CWC15 CYB5R1 DAP3
DARS1 DARS2 DAZAP1 DCD DCTN1 DCTN2 DDB1 DDOST DDR1 DDX1 DDX17 DDX18 DDX19A DDX19B DDX20 DDX21 DDX23 DDX24 DDX39A DDX39B DDX3X DDX41 DDX42 DDX46 DDX47
DDX5 DDX50 DDX52 DDX54 DDX6 DEPDC7 DERL1 DFFA DGAT2L7P DGKG DHX15 DHX16 DHX30 DHX36 DHX38 DHX8 DHX9 DIAPH1 DIAPH3 DICER1 DIDO1 DIMT1 DIS3 DLAT DLG1
DLST DMAP1 DMD DNAJA1 DNAJA2 DNAJA3 DNAJB6 DNAJC10 DNAJC13 DNM1L DNM2 DOCK1 DOCK2 DOCK5 DOCK8 DOK1 DOK7 DPF2 DPM1 DRG1 DSC1 DSG1 DSG4 DSP DST
DTYMK DUT DYNC1H1 DYNC1I2 DYNC1LI1 DYNC1LI2 DYNLL1 EBNA1BP2 ECPAS ECT2 EDC4 EEA1 EED EEF1A1 EEF1A2 EEF1B2 EEF1D EEF1E1 EEF1G EEF2 EEFSEC EFTUD2 EGFR EHD1 EHD4
EHHADH EHMT1 EIF2AK2 EIF2B4 EIF2D EIF2S1 EIF2S2 EIF2S3 EIF3A EIF3B EIF3C EIF3D EIF3E EIF3F EIF3G EIF3H EIF3I EIF3K EIF3L EIF3M EIF4A1 EIF4A2 EIF4A3 EIF4B EIF4E
EIF4ENIF1 EIF4G1 EIF4G2 EIF4H EIF5B ELAVL1 ELF2 ELP1 EMG1 ENAH ENO1 ENO2 EP400 EPB41L3 EPPK1 EPRS1 EPS8L2 ERAL1 ERBB2 ERCC1 ERCC3 ERCC6L ERH ESPL1 ETF1
ETFA ETV6 EVI5 EWSR1 EXOC1 EXOC2 EXOC3 EXOC4 EXOC5 EXOC6 EXOC7 EXOSC10 EXOSC3 EXOSC4 EXOSC5 EXOSC6 EZR F2 F7 FAF1 FAM120A FAM222A FAM222B FAM91A1 FANCD2
FANCI FASN FASTKD2 FASTKD4 FAU FBL FBXO22 FBXW11 FBXW7 FBXW8 FEN1 FER FERMT1 FGA FGFBP1 FHOD1 FIP1L1 FLG FLG2 FLII FLNA FLNB FLNC FMR1 FN1
FOXK1 FOXK2 FTO FTSJ3 FUBP1 FUBP3 FUS FXR1 FYCO1 FYTTD1 G3BP1 G3BP2 GABARAP GABARAPL2 GABBR1 GAK GANAB GAPDH GARIN5B GARS1 GATAD2A GATAD2B GCDH GCK GCKR
GCN1 GEMIN2 GEMIN4 GEMIN5 GEMIN6 GEMIN7 GFAP GGH GJC2 GLO1 GM2A GMPS GNA14 GNAS GNB3 GNL3 GOLGA2 GOLGB1 GPC6 GPI GPRC5A GPS2 GRAP2 GRWD1 GSDME
GSK3A GSK3B GSN GSPT1 GSTP1 GTF2I GTF3C1 GTF3C2 GTF3C3 GTF3C4 GTF3C5 GTPBP1 GTPBP10 GTPBP4 GUCY2F GULP1 GVINP1 GYS1 H1-1 H1-10 H1-2 H1-4 H1-5 H2AC4 H2AC6
H2BC13 H2BC17 H2BC21 H3-4 H4C6 HACD3 HACL2 HADHA HADHB HASPIN HAUS1 HAUS5 HAUS7 HAUS8 HBA2 HBS1L HDAC1 HDAC10 HDAC11 HDAC2 HDAC3 HDAC4 HDAC5 HDAC6 HDAC7
HDAC8 HDAC9 HDLBP HEBP1 HELLS HERC2 HIC2 HIGD1A HIP1R HIRA HLTF HMGB1 HNRNPA0 HNRNPA1 HNRNPA2B1 HNRNPA3 HNRNPAB HNRNPC HNRNPCL1 HNRNPD HNRNPDL HNRNPF HNRNPH1 HNRNPH2 HNRNPH3
HNRNPK HNRNPL HNRNPM HNRNPR HNRNPU HNRNPUL1 HNRNPUL2 HP HPX HRNR HSD17B10 HSD17B12 HSD17B4 HSP90AA1 HSP90AA2P HSP90AB1 HSP90AB2P HSP90B1 HSPA12A HSPA1B HSPA1L HSPA4 HSPA4L HSPA5 HSPA6
HSPA7 HSPA8 HSPA9 HSPB1 HSPD1 HSPE1 HSPH1 HTATSF1 HUWE1 HYOU1 IARS1 IDH3A IDH3B IDH3G IDS IFI16 IFT140 IGDCC4 IGF2BP1 IGF2BP2 IGF2BP3 IGHG1 IGKC IK IKBKE
ILF2 ILF3 ILK IMPDH2 INTS1 INTS12 INTS13 INTS3 INTS6 INTS8 IPO13 IPO4 IPO5 IPO7 IPO8 IPO9 IQGAP1 IQGAP2 IQGAP3 IQSEC1 IRAK1 IRGQ IRS4 ITGA2 ITGB4
ITGB5 ITIH1 ITPK1 JARID2 JUP KANSL1 KARS1 KCNH2 KCNMA1 KCTD12 KDM1A KEAP1 KHDRBS1 KHSRP KIAA0232 KIF11 KIF1B KIF1C KIF21A KIF24 KIF27 KIF2C KIF3A KIF4A KIF5B
KIF5C KIFAP3 KIFBP KIFC1 KLB KLHL12 KLK3 KMT2D KNL1 KNSTRN KPNA1 KPNA2 KPNA3 KPNA4 KPNA5 KPNB1 KRT1 KRT10 KRT13 KRT14 KRT15 KRT16 KRT17 KRT18 KRT19
KRT2 KRT24 KRT3 KRT31 KRT33B KRT35 KRT4 KRT5 KRT6A KRT6B KRT6C KRT7 KRT71 KRT73 KRT75 KRT76 KRT77 KRT78 KRT8 KRT80 KRT82 KRT85 KRT9 KTI12 KTN1
KYAT3 LAD1 LAMB2 LANCL1 LARP1 LARP4 LARP4B LARS1 LAS1L LAT LDB3 LDHA LDHB LDLRAP1 LENG9 LGALS3BP LGR4 LIMA1 LIMS1 LIN7A LMNA LMNB1 LMO7 LONP1 LRPAP1
LRPPRC LRRC1 LRRC15 LRRC40 LRRC47 LRRC59 LRRK2 LRWD1 LSM2 LSM3 LSM6 LSM7 LUC7L2 LYAR LYZ M6PR MACF1 MAD1L1 MAGED2 MAGEE2 MAGOH MAP1A MAP1B MAP1LC3B MAP1S
MAP2K2 MAP2K3 MAP2K4 MAP2K7 MAP3K11 MAP4 MAP7 MAPK14 MAPK8 MAPKAP1 MARK1 MARK2 MARK3 MARK4 MARS1 MATR3 MAX MBD3 MCCC2 MCM2 MCM3 MCM5 MCM6 MCM7 MDH2
MDM2 MDN1 MED1 MED12 MED12L MED16 MED4 MELK MET METTL13 MGME1 MIA2 MIF MKI67 MLEC MLH1 MLKL MMP2 MMS19 MOGS MORF4L1 MORF4L2 MOV10 MPP2 MRE11
MRM1 MRPS11 MRPS14 MRPS18B MRPS18C MRPS2 MRPS22 MRPS23 MRPS27 MRPS28 MRPS31 MRPS34 MRPS35 MRPS9 MSH2 MSH3 MSH6 MTA2 MTA3 MTDH MTHFD1 MTPN MTREX MVP MYBBP1A
MYBPC2 MYC MYH9 MYL4 MYL6 MYLK3 MYO15B MYO1C MYO5C MYO9A MYO9B NAA38 NACC1 NAP1L1 NAP1L4 NASP NAT10 NBN NBR1 NCAPD2 NCAPG NCAPH NCBP1 NCBP2 NCOA3
NCOR1 NCOR2 NDC80 NDUFA5 NDUFA8 NDUFS1 NDUFS2 NDUFS3 NEDD4 NEK6 NEK7 NEK9 NELFB NELFCD NF1 NFIC NFKB1 NFKB2 NIBAN2 NIP7 NIPBL NIPSNAP1 NIPSNAP2 NLK NLRC4
NOA1 NOC3L NOLC1 NOM1 NONO NOP14 NOP2 NOP53 NOP56 NPHS1 NPM1 NQO2 NR2C2 NR2F2 NR2F6 NRG1 NSF NSUN2 NSUN5 NUAK1 NUCLEOLIN NUDC NUDT1 NUDT21 NUF2
NUMA1 NUP107 NUP133 NUP153 NUP155 NUP160 NUP188 NUP205 NUP210 NUP214 NUP35 NUP37 NUP43 NUP50 NUP62 NUP85 NUP88 NUP93 NUP98 NUSAP1 NXF1 OAT OBI1 OBSL1 OLA1
OPN1LW OPN1MW OR2T6 OR3A2 OR8D2 ORC2 ORC3 OXSR1 P4HA1 P4HB PABPC1 PABPC4 PABPN1 PACS1 PAICS PAIP2 PAK1 PAK4 PALB2 PARP1 PARP4 PARVA PARVB PASK PAXIP1
PBRM1 PCBP1 PCBP2 PCDH1 PCED1B PCF11 PCMT1 PCNA PCNT PDCD6 PDCD6IP PDE4B PDHB PDIA3 PDIA4 PDIA6 PDLIM3 PDLIM7 PDPK1 PDXK PDZRN4 PEBP1 PEF1 PEG3 PELO
PELP1 PF4V1 PFKM PFKP PFN1 PFN2 PHAX PHB1 PHB2 PHC3 PHF6 PHGDH PHLDB2 PICALM PIGK PIK3R4 PIM1 PIP4P1 PKM PKN1 PKN2 PKP1 PKP3 PLA2G4F PLAG1
PLEC PLK1 PLOD1 PLOD3 PLRG1 PML PNN PNO1 POGZ POLD1 POLD3 POLDIP3 POLE POLR1A POLR1C POLR2A POLR2B POLR2C POLR2E POLR2H POLR2I POLR3D POLR3E POM121 PPBP
PPFIA1 PPIA PPIL4 PPL PPM1D PPP1CA PPP1CC PPP1R10 PPP2CA PPP2R1A PPP2R1B PPP2R5E PPP3CB PPP6C PPT1 PRCC PRDX1 PRDX2 PRDX3 PRDX4 PRDX6 PRKAA1 PRKAA2 PRKAB1 PRKAB2
PRKACA PRKAG1 PRKAG2 PRKCA PRKCD PRKCI PRKCSH PRKDC PRKN PRMT1 PRP4K PRPF19 PRPF3 PRPF38B PRPF4 PRPF40A PRPF6 PRPF8 PRPH PRRC1 PRRC2C PRSS3 PRSS3P2 PSMA1 PSMA2
PSMA3 PSMA4 PSMA5 PSMA6 PSMA7 PSMB1 PSMB3 PSMB4 PSMB5 PSMC1 PSMC2 PSMC3 PSMC4 PSMC5 PSMC6 PSMD1 PSMD11 PSMD12 PSMD13 PSMD2 PSMD3 PSMD4 PSMD6 PSME4 PSPC1
PSTPIP2 PTBP1 PTBP2 PTBP3 PTCD3 PTGES2 PTK2B PTPN14 PUF60 PUM1 PUM2 PURA PWP1 PYGL QARS QTRT2 RAB11FIP5 RACGAP1 RACK1 RAD18 RAD21 RAD50 RAE1 RAF1 RAI14
RALY RAN RANBP1 RANBP3 RANBP6 RANBP9 RANGAP1 RAPGEF3 RARS1 RARS2 RASSF5 RAVER1 RBBP4 RBBP5 RBBP6 RBBP7 RBM10 RBM14 RBM15 RBM17 RBM19 RBM27 RBM28 RBM34 RBM39
RBM4 RBM45 RBM4B RBM7 RBM8A RBMX RBMXL2 RCBTB1 RCC1 RCN2 RCOR1 RECQL RESF1 RFC1 RFC2 RFC3 RFC4 RFC5 RFX1 RFX5 RGPD6 RGPD8 RIF1 RING1 RIOK1
RLF RNF130 RNF17 RNF2 RNF32-DT RNGTT RNH1 RNPS1 RO60 ROCK2 RPL10 RPL10A RPL10L RPL11 RPL12 RPL13 RPL13A RPL14 RPL15 RPL17 RPL18 RPL18A RPL19 RPL21 RPL22
RPL23 RPL23A RPL24 RPL26 RPL27 RPL27A RPL28 RPL3 RPL30 RPL31 RPL32 RPL34 RPL35 RPL35A RPL36 RPL36A RPL37A RPL38 RPL4 RPL5 RPL6 RPL7 RPL7A RPL8 RPLP0
RPLP1 RPLP2 RPN1 RPN2 RPP30 RPP38 RPS10 RPS11 RPS12 RPS13 RPS14 RPS15A RPS16 RPS17 RPS18 RPS19 RPS2 RPS20 RPS21 RPS23 RPS24 RPS25 RPS26 RPS27 RPS28
RPS29 RPS3 RPS3A RPS4X RPS5 RPS6 RPS6KA1 RPS6KA3 RPS6KA4 RPS6KA6 RPS6KB2 RPS7 RPS8 RPS9 RPSA RPTN RRBP1 RRP1 RRP12 RRP7A RRS1 RSL1D1 RTCB RTN3 RTN4
RTRAF RUVBL1 RUVBL2 RXRB RYR2 S100A10 S100A8 S100A9 SACK1H SACS SAE1 SAFB SAFB2 SAMHD1 SARS1 SART1 SCAF1 SCAF8 SCAMP3 SCN5A SCRIB SCYL2 SDHA SEC23A SEC23B
SEC24C SEC31B SEC61A1 SEH1L SENP1 SENP3 SEPTIN2 SEPTIN7 SEPTIN9 SERBP1 SERPINB12 SERPINB3 SERPING1 SERPINH1 SETX SF3A1 SF3A2 SF3A3 SF3B1 SF3B2 SF3B3 SF3B4 SF3B5 SFI1 SFPQ
SGO2 SGPL1 SH3BP5 SHANK2 SHC1 SHMT1 SHMT2 SHOC2 SHROOM3 SIK2 SIK3 SIN3A SIRT7 SKI SKP1 SLA2 SLBP SLC16A1 SLC1A5 SLC25A1 SLC25A11 SLC25A12 SLC25A13 SLC25A3 SLC25A5
SLC25A6 SLC9A8 SLIRP SLIT2 SLX4 SMAD4 SMARCA2 SMARCA4 SMARCA5 SMARCAD1 SMARCB1 SMARCC1 SMARCC2 SMARCD1 SMARCE1 SMC1A SMC2 SMC3 SMC4 SMCHD1 SMN2 SMU1 SNAPC4 SND1 SNRNP200
SNRNP27 SNRNP40 SNRNP70 SNRPA SNRPA1 SNRPB SNRPB2 SNRPC SNRPD1 SNRPD2 SNRPD3 SNRPE SNRPF SNRPG SNUPN SNW1 SNX12 SNX2 SORBS3 SOX15 SP100 SPAG5 SPAG9 SPAST SPATA31A7
SPEN SPR SPTAN1 SPTBN1 SPTLC1 SQOR SQSTM1 SREK1 SRP14 SRP19 SRP54 SRP68 SRP72 SRP9 SRPK1 SRPRB SRRM1 SRRM2 SRSF1 SRSF10 SRSF11 SRSF2 SRSF3 SRSF4 SRSF5
SRSF6 SRSF7 SRSF9 SSB SSBP1 SSR4 SSUH2 ST13 STAB1 STAG1 STAG2 STAT3 STAU1 STBD1 STIP1 STK10 STK24 STK3 STK33 STK4 STRAP STRBP STXBP4 SUB1 SUCLG1
SUGT1 SUMO1 SUMO2 SUMO3 SUPT16H SUPT5H SUPV3L1 SURF4 SUZ12 SYK SYMPK SYNCRIP TAF1 TAF12 TAF15 TAF5L TAF9 TANC2 TANK TAOK1 TARDBP TBC1D2B TBK1 TBKBP1 TBL1XR1
TCP1 TFAM TFB2M TFG TGM1 TGM3 THAP1 THOC1 THOC2 THOC6 THRAP3 TIA1 TIAL1 TIAM1 TIMM50 TLE3 TLN1 TLN2 TMC1 TMED10 TMED2 TMED9 TMEM160 TMOD3 TMPO
TNFAIP2 TNIK TNK1 TNK2 TNPO1 TNRC6B TOP1 TOP2A TOP2B TOPBP1 TOX4 TP53 TP53BP1 TPR TPX2 TRA2A TRAP1 TRAPPC11 TRIM21 TRIM25 TRIM28 TRIM29 TRIM45 TRIM55 TRIOBP
TRIP12 TRIP13 TRMT112 TRMT1L TRMT6 TRMT61A TRPS1 TRRAP TRUB1 TSC22D1 TSG101 TSLIG3A TSLIG3B TSR2 TTBK2 TTC27 TTK TTN TTPAL TTR TUBA1B TUBA1C TUBA3E TUBA4A TUBB
TUBB1 TUBB2A TUBB3 TUBB4B TUBG1 TUBGCP2 TUBGCP3 TUBGCP4 TUFM TUT4 TWF1 TXN U2AF1 U2AF2 U2SURP UBA2 UBA5 UBA52 UBAP2L UBC UBD UBE2I UBE2M UBE2N UBE2Q1
UBE2S UBE3C UBL4A UBN1 UBR2 UBTD1 UCHL5 ULK3 UMPS UNC45A UNC80 UPF1 UPF2 UPF3B USO1 USP10 USP24 USP39 USP48 USP9X UTRN VASP VCP VIM VPS33A
VPS33B VPS36 VPS51 VRK1 VSIG8 WAPL WBP2 WDCP WDR18 WDR33 WDR48 WDR5 WDR62 WDR77 WIZ WRNIP1 XPNPEP3 XPO1 XPO4 XPO5 XPO6 XPOT XRCC5 XRCC6 XRN1
XRN2 YAE1 YARS2 YBEY YBX1 YBX3 YEATS4 YLPM1 YTHDC2 YTHDF3 YWHAB YWHAE YWHAG YWHAH YWHAQ YWHAZ YY1 ZBTB7C ZC3H15 ZC3HC1 ZNF121 ZNF207 ZNF232 ZNF281 ZNF292
ZNF318 ZNF326 ZNF638 ZRANB2
